Organism: Canis lupus familiaris
Source: Gene Ontology annotations
Aspect: biological process
Evidence codes: IBA biological aspect of ancestor; IEA electronic annotation

Genes annotated directly (5):
- A0A8I3Q9G4: involved in, IBA
- KLHL41 (kelch like family member 41): involved in, IEA
- MYL12B (myosin light chain 12B): involved in, IBA
- NEURL2 (neuralized E3 ubiquitin protein ligase 2): involved in, IBA
- TMOD3 (tropomodulin 3): involved in, IEA

Genes annotated directly: involved in, IBA; IEA (7):
- FLII (FLII actin remodeling protein)
- LMOD1 (leiomodin 1)
- LMOD2 (leiomodin 2)
- LMOD3 (leiomodin 3)
- PGM5 (phosphoglucomutase 5)
- TMOD1 (tropomodulin 1)
- TMOD4 (tropomodulin 4)

Further genes annotated to more specific terms (39):
- PDGFRB (platelet derived growth factor receptor beta)
- PLEC (plectin)
- MYOM2 (myomesin 2)
- ACTN2 (actinin alpha 2)
- IGSF22 (immunoglobulin superfamily member 22)
- PDGFRA (platelet derived growth factor receptor alpha)
- MYBPC2 (myosin binding protein C2)
- NEB (nebulin)
- TNNT2 (troponin T2, cardiac type)
- PROX1 (prospero homeobox 1)
- NEBL (nebulette)
- SIX4 (SIX homeobox 4)
- WDR1 (WD repeat domain 1)
- MYOM3 (myomesin 3)
- TNNT3 (troponin T3, fast skeletal type)
- MYOM1 (myomesin 1)
- A0A8I3PVT0
- CSRP2 (cysteine and glycine rich protein 2)
- MYBPH (myosin binding protein H)
- MYOZ3 (myozenin 3)
- A0A8I3PEZ2
- TCAP (titin-cap)
- CSRP1 (cysteine and glycine rich protein 1)
- ACTA1 (actin alpha 1, skeletal muscle)
- CFLAR (CASP8 and FADD like apoptosis regulator)
- MYOZ2 (myozenin 2)
- TTN (titin)
- MYH7 (myosin heavy chain 7)
- TNNT1 (troponin T1, slow skeletal type)
- MYBPC1 (myosin binding protein C1)
- A0A8I3ML75
- NRAP (nebulin related anchoring protein)
- MYBPHL (myosin binding protein H like)
- CSRP3 (cysteine and glycine rich protein 3)
- FHOD3 (formin homology 2 domain containing 3)
- MYBPC3 (myosin binding protein C3)
- MYPN (myopalladin)
- MYLK3 (myosin light chain kinase 3)
- CASQ2 (calsequestrin 2)

GO term: myofibril assembly
Formation of myofibrils, the repeating units of striated muscle.
Identifier: GO:0030239
Parent terms: is a cellular component assembly involved in morphogenesis; is a actomyosin structure organization; is a supramolecular fiber organization; is a membraneless organelle assembly; part of striated muscle cell development
Child terms with annotated genes: skeletal myofibril assembly (7); sarcomere organization (32); sarcomerogenesis (2); cardiac myofibril assembly (11); striated muscle myosin thick filament assembly (2)
